Organism: Xenopus tropicalis
Source: Gene Ontology annotations
Aspect: biological process
Evidence codes: IBA biological aspect of ancestor

Genes annotated directly: involved in, IBA (6):
- exosc4 (exosome component 4)
- exosc5 (exosome component 5)
- exosc6 (exosome component 6)
- exosc7 (exosome component 7)
- exosc8 (exosome component 8)
- exosc9 (exosome component 9)

Further genes annotated to more specific terms (2):
dis3, zcchc7

GO term: nuclear mRNA surveillance
A process that identifies and degrades defective or aberrant mRNAs within the nucleus.
Identifier: GO:0071028
Synonyms: nuclear aberrant mRNA catabolic process; nuclear mRNA quality control
Parent terms: is a nuclear-transcribed mRNA catabolic process; is a nuclear RNA surveillance
Child terms with annotated genes: nuclear mRNA surveillance of mRNA 3'-end processing (2)
